superficial dorsofrontal area
Mus musculus, Enrichr library Allen Brain Atlas

Set type: genes expressed above or below the brain average in a brain structure
Resource: http://www.brain-map.org/

Up-regulated or higher (301):
Zfp106, C1ql2, Tmem108, Nadk, Lrrtm4, Emg1, Med12l, Cul3, Oaz1, Mcph1, Ezh1, Kctd3, Stx12, Tnrc6c, Slc25a27, Ep400, Btbd3, Hectd4, Vps13c, C2ORF43, Mfn2, Myef2, Slc25a42, Kctd4, Stx6,
Zcchc7, Nop58, Nsa2, Sec24d, Ccnl1, Nmt1, Ptpn11, Unc5a, St7, Ypel4, Dmrta1, Tollip, Wdr43, Acsf3, Brd2, C11ORF95, Hnrnpm, Crtc1, Dcps, Tpst1, Mrps15, Pnkp, Nrg2, Med17, Mrpl1,
Snrpa1, Armcx2, Nup93, Shprh, Hnrnpab, Tmem19, Ddx55, Rps15a, ZNF565, Tnfrsf25, Rpl28, C1ORF198, St18, Ppp2r5d, Sri, Dusp19, Dock10, C1ORF21, Anxa6, Susd4, Chid1, Tsc2, Rack1, Ccdc47, Eif4e3,
Htr4, Maz, Nol6, Phax, Prdm5, Orai2, Cox7a2l, Carmil1, Edem2, Xpr1, Mphosph10, Rbm26, Slc6a15, Mmd2, Cramp1, Kif13a, Arpc4, Ss18, Cttn, Sec24c, Ccdc85a, Stx2, Top1, Gdf1, Tnr,
Psma1, Tdo2, Epha7, Clock, Bbs2, Hmbox1, Shisa9, Vps13b, Ehmt1, Tsga10, Fam117b, Smu1, Ubxn1, Fxr2, Nfia, Auts2, Pygb, Kmt5a, Rps6ka2, Prop1, Ppfia2, Wac, Itch, Phip, Map3k2,
Lbx1, Ranbp6, N4bp1, Elk1, Stx16, Crlf1, Pi16, Adamts17, Smarcal1, Safb2, Lrfn5, Drg1, Wdfy1, Copz1, Rbm15, Chordc1, Cdc23, Lyst, Ippk, Kdm1a, Cpsf7, Mga, Txndc9, Wipf2, Bcl2l1,
Klf13, Leng1, Sybu, Prox1, Ube2n, Lrp1b, Med16, Ryr1, Gtf3c1, Ly6d, Ubn2, Pa2g4, Med13, Rnf114, Cyp7b1, ZNF566, Slc7a14, Cog4, Mapk3, Ralgapa2, Pbrm1, Morf4l1, Lingo2, Cbfb, Taf15,
Nherf1, Cys1, Ip6k2, Noc3l, Rsbn1l, Nsun7, H2az2, St6galnac3, Gnl1, Cdc42bpa, Zkscan1, Gng10, Txlnb, Ntf3, Thoc2, Yipf1, Arhgap21, Cbx5, Taf1a, Baz1b, Zhx2, Gtsf1, Cdk4, Slc20a2, Rere,
Alkbh5, Stk11, Mvp, Sos2, Dhx33, Dsp, Chchd3, Eml5, Slc4a7, Rnf34, Srsf10, Cnnm1, Sema5a, Ssrp1, Nfatc2, Grem1, Rras2, Pip5k1a, ZNF189, Dyrk1b, Kmt5b, Psmb7, Sipa1l3, Dcun1d5, Map3k4,
Epn2, Rcc2, Msx2, Plk5, Galnt17, Fau, Cyth1, Numa1, Dnajc17, Espl1, Lhfpl2, Sestd1, Ppp1r13b, Clvs2, Lonrf3, Trim2, Sf3a3, Smarca5, Tardbp, Polg, Gmppa, Acot13, Nudt13, Ehd1, Bbx,
Plaur, Rps26, Sh3gl1, Abcb10, Spns2, Nprl3, Mib2, Pip5k1b, D5Ertd579e, Pcgf6, Mbd5, Pde4dip, Elp1, Fhip2a, Dot1l, Dgki, Nxt2, Ube2d1, Zmat2, Phrf1, Rmnd5a, Srrt, Zeb1, Psmf1, Srsf1,
Gpr34, Zbtb20, Zfp592, Rps10, Chmp3, Hcfc1, Arid1b, Ttll6, Lct, Wdr77, Shkbp1, Fam114a2, Plekha2, Sorbs1, Snrpd1, Zfp93, Klhl22, Rpl18a, Slc38a10, Fyn, Eif3d, Zfpm2, Dusp7, Gatad2b, B4galt4,
Cnot8

Down-regulated or lower (300):
Aadac, Abcb4, Abhd8, Acadsb, Ache, ACSM2A, Acyp1, Adamts2, Agrp, Prg3, Aldh1l2, Aldh9a1, Alkbh1, Alppl2, Angpt1, Ankfn1, Ankrd28, Ankrd29, Anxa4, Aplf, Arhgef15, Arl11, Arl4a, Asb9, Asf1b,
Atg16l2, Atic, Atmin, Bag2, Baiap2l1, Bcl2l10, Bltp3a, Bnip3, C12ORF60, C14ORF180, C15ORF26, C19ORF24, C1d, C1ORF146, C3ORF52, Cacna2d2, Capg, Caskin2, Catsperg2, Ccdc54, Ccdc78, Ccl22, Ccn2, Ccn4, Cd200r1,
Cd274, Cd96, Cdh18, Cdh7, Cdhr2, Cetn1, Cfap263, Cfap65, Cfap68, Cfb, Chchd10, Cib2, Clcn6, Cldn9, Clec12a, Clec1b, Cmtm4, Cmtm7, Cnr2, Col5a2, Comtd1, Cox4i2, Creb3l2, Cripto, Crybb1,
Cst5, CST9L, Ctsk, Cysltr1, Dad1, Ddx19b, Dgkq, Dlk1, Dnai3, Dnajb13, Dpep3, Dph2, Drc10, Dsc3, Dusp10, Eaf1, Eddm3b, Eif2b3, Eloc, Enpp2, Entpd5, Eps8l3, Epx, Erap1, Ercc8,
Ethe1, Etv6, FAM205A, Fam234a, Fam76b, Fbln7, Fbn2, Fgd6, Foxb1, Foxd1, Fscn3, Fuca2, Gabra6, Gal, Gfus, Ghdc, Gk, Gk5, Gmds, Gng4, Gnrh1, Grip2, Gsdma, Gucy2c, Hc,
Hfe, Hlcs, Hoxa6, Hoxc9, Hoxd8, Hs6st2, Hsd17b2, Ifit1, Il1r2, Il6ra, Impa2, Inpp5f, Irf7, Izumo1, Kcnk13, Kcnt1, Kctd10, Kctd9, Kif23, Kif6, Klrd1, Krt7, Krt84, L2hgdh, Lctl,
Ldoc1, Lgals3, Lipf, Lmtk3, LOC101929327, Lpar5, Ly6g5c, Lyzl1, Map2k2, Mark4, Masp2, Mastl, Megf11, Meis2, Miga1, Mitf, Mmrn2, Mob3b, Mos, Mpl, Mrm2, Mrpl37, Pip, Mtap, Mybpc2,
Naa16, Ndp, Ndufa6, Nek11, Nlrp3, Nmur2, Nr2f2, Tec, Nr5a1, Nsun6, Nudt16, Nudt6, Nup43, Nupr1, Nxph4, Ocm, Olfml1, Oprl1, OR2T8, Os9, P2ry10, Panx3, Patz1, Pbx3, Pcsk1,
Pde3b, Pdss2, PIH1D3, Pik3c2b, Pkp4, Pla2g6, Plbd1, Plin4, Plk4, Pllp, Pnpla2, Pold2, Pou2af3, Ppm1m, Ppp1r3a, Qprt, Rab9, Rabl2, Rassf7, Rfxank, Rgsl1, Rnase13, Ropn1l, Rspo4, Rtel1,
Rubcnl, Runx1, Rwdd2a, Sack1h, Sanbr, Sardh, Scgb3a2, Septin14, Sh2d4a, Shh, Slbp, Slc16a3, Slc16a4, Slc25a31, Slc27a2, Slc30a9, Slc35f1, Slc41a3, Slc43a1, Slc44a4, Slc45a3, Slc5a11, Smc1b, Snrpd2, Snx5,
Snx8, Spg11, Sspo, Stk33, Sv2c, Sync, Tacr3, Tap2, Tarm1, Tas2r146-ps1, TAS2R4, TAS2R41, Tbata, Tent5d, Tinagl1, Tmc2, Tmcc2, Tmem185b, Tmem219, Tmem240, Tmem53, Tmem63a, Tmem91, Tmem94, Tpbg,
Tph1, Trim60, Trim66, Trpm2, Trpv1, Tshz2, Ttll12, Txn1, Ube2l6, UGT1A4, Vat1l, Vkorc1l1, Vpreb3, Blm, Vps72, Wdfy4, Whrn, Xkr8, Yif1a, Zcchc4, Zfp42, Zfp474, Zfp879, ZNF384, ZNF438
